# PMC10341343__F2

Organism: Homo sapiens
Source: Harmonizome dataset PFOCR Pathway Figure Associations 2024
Set type: pathway
Association: protein-pathway associations extracted from figures in published literature
Measurement: association by literature curation

Glucose metabolism in cancer cells (Pathway Figure Optical Character Recognition, )

Genes (11):
F2, GAPDH, GPI, LDHA, LDHB, PDC, PFKFB3, PFKFB4, PGAM1, PGK1, PHGDH

Study: PMC10341343
Link: https://pfocr.wikipathways.org/figures/PMC10341343__F2.html
